abnormal retina outer nuclear layer thickness
Mus musculus, Mouse Genome Informatics, Mammalian Phenotype annotations of single-gene genotypes

anomaly in the thickness of the retinal layer that contains the nuclei and cell bodies of rods and cones

Identifier: MP:0011997
Synonyms: abnormal retina ONL thickness; abnormal retinal ONL thickness; abnormal retinal outer nuclear layer thickness
Parent terms: is a abnormal retina outer nuclear layer morphology
Child terms with annotated genes: thin retina outer nuclear layer (133)

Genes whose perturbation gives this phenotype (2):
- Rab28 (RAB28, member RAS oncogene family): Rab28<tm1d(EUCOMM)Hmgu>/Rab28<tm1d(EUCOMM)Hmgu> PMID:30228185; Rab28<tm1d(EUCOMM)Wtsi>/Rab28<tm1d(EUCOMM)Wtsi> PMID:30228185
- Crx (cone-rod homeobox): Crx<tm1.1Smgc>/Crx<+> PMID:24516401

Further genes annotated to more specific terms (132):
- Rbp3 (retinol binding protein 3, interstitial)
- Prcd (photoreceptor disc component)
- Large1 (LARGE xylosyl- and glucuronyltransferase 1)
- Prom1 (prominin 1)
- Nmnat1 (nicotinamide nucleotide adenylyltransferase 1)
- Rbp4 (retinol binding protein 4, plasma)
- Tubgcp4 (tubulin, gamma complex component 4)
- Epg5 (ectopic P-granules 5 autophagy tethering factor)
- Cngb1 (cyclic nucleotide gated channel beta 1)
- Irf3 (interferon regulatory factor 3)
- Atp1b2 (ATPase, Na+/K+ transporting, beta 2 polypeptide)
- Atoh7 (atonal bHLH transcription factor 7)
- Rs1 (retinoschisis (X-linked, juvenile) 1 (human))
- Tmem135 (transmembrane protein 135)
- Elovl4 (ELOVL fatty acid elongase 4)
- Vldlr (very low density lipoprotein receptor)
- Ahi1 (Abelson helper integration site 1)
- Tub (TUB bipartite transcription factor)
- Kcnv2 (potassium channel, subfamily V, member 2)
- Clcn7 (chloride channel, voltage-sensitive 7)
- C3ar1 (complement component 3a receptor 1)
- Unc119 (unc-119 lipid binding chaperone)
- Reep6 (receptor accessory protein 6)
- Pde6d (phosphodiesterase 6D, cGMP-specific, rod, delta)
- Pcare (photoreceptor cilium actin regulator)
- Ubb (ubiquitin B)
- Mirc35hg (microRNA cluster 35, host gene)
- Kcnb1 (potassium voltage gated channel, Shab-related subfamily, member 1)
- E2f1 (E2F transcription factor 1)
- Clcn2 (chloride channel, voltage-sensitive 2)
- Rho (rhodopsin)
- Hsp90aa1 (heat shock protein 90, alpha (cytosolic), class A member 1)
- Stk38 (serine/threonine kinase 38)
- Rpgrip1 (retinitis pigmentosa GTPase regulator interacting protein 1)
- Aipl1 (aryl hydrocarbon receptor-interacting protein-like 1)
- Mab21l1 (mab-21-like 1)
- Agpat3 (1-acylglycerol-3-phosphate O-acyltransferase 3)
- C1qtnf5 (C1q and tumor necrosis factor related protein 5)
- Lrp5 (low density lipoprotein receptor-related protein 5)
- Ctnna1 (catenin alpha 1)
- Mertk (MER proto-oncogene tyrosine kinase)
- Rd3 (retinal degeneration 3)
- Cep290 (centrosomal protein 290)
- Whrn (whirlin)
- Chm (CHM Rab escort protein)
- Sirt6 (sirtuin 6)
- Opa3 (optic atrophy 3)
- Pcdh15 (protocadherin 15)
- Saxo6 (stabilizer of axonemal microtubules 6)
- Abca4 (ATP-binding cassette, sub-family A member 4)
- Tspan12 (tetraspanin 12)
- Fam161a (family with sequence similarity 161, member A)
- Mirc40
- Pde6a (phosphodiesterase 6A, cGMP-specific, rod, alpha)
- Bbs2 (Bardet-Biedl syndrome 2)
- Pde6b (phosphodiesterase 6B, cGMP, rod receptor, beta polypeptide)
- Fkrp (fukutin related protein)
- Msi1 (musashi RNA-binding protein 1)
- Asrgl1 (asparaginase like 1)
- Rpe65 (retinal pigment epithelium 65)
- Slc4a5 (solute carrier family 4, sodium bicarbonate cotransporter, member 5)
- Ptpn6 (protein tyrosine phosphatase, non-receptor type 6)
- Otx2 (orthodenticle homeobox 2)
- Cerkl (ceramide kinase-like)
- Oat (ornithine aminotransferase)
- Krd (kidney and retinal defects)
- Tlcd3b (TLC domain containing 3B)
- Rdh13 (retinol dehydrogenase 13 (all-trans and 9-cis))
- Apoe (apolipoprotein E)
- Cx3cr1 (C-X3-C motif chemokine receptor 1)
- Gnat1 (G protein subunit alpha transducin 1)
- Rpgr (retinitis pigmentosa GTPase regulator)
- Cd36 (CD36 molecule)
- Rom1 (rod outer segment membrane protein 1)
- Syne2 (spectrin repeat containing, nuclear envelope 2)
- Bbs12 (Bardet-Biedl syndrome 12)
- Cyp4v3 (cytochrome P450, family 4, subfamily v, polypeptide 3)
- Pfdn5 (prefoldin 5)
- rd13
- Nr2e1 (nuclear receptor subfamily 2, group E, member 1)
- Ttll5 (tubulin tyrosine ligase-like family, member 5)
- Ncam1 (neural cell adhesion molecule 1)
- Fscn2 (fascin actin-bundling protein 2)
- Slc4a7 (solute carrier family 4, sodium bicarbonate cotransporter, member 7)
- Lrat (lecithin-retinol acyltransferase (phosphatidylcholine-retinol-O-acyltransferase))
- Sema4a (sema domain, immunoglobulin domain (Ig), transmembrane domain (TM) and short cytoplasmic domain, (semaphorin) 4A)
- Hkdc1 (hexokinase domain containing 1)
- Slc24a1 (solute carrier family 24 (sodium/potassium/calcium exchanger), member 1)
- Dnajc5 (DnaJ heat shock protein family (Hsp40) member C5)
- Rp1l1 (retinitis pigmentosa 1 homolog like 1)
- Mfrp (membrane frizzled-related protein)
- Prph2 (peripherin 2)
- Naglu (alpha-N-acetylglucosaminidase (Sanfilippo disease IIIB))
- Slc7a14 (solute carrier family 7 (cationic amino acid transporter, y+ system), member 14)
- Lpcat1 (lysophosphatidylcholine acyltransferase 1)
- Tulp1 (TUB like protein 1)
- Cfap418 (cilia and flagella associated protein 418)
- Crb1 (crumbs family member 1, photoreceptor morphogenesis associated)
- Cep78 (centrosomal protein 78)
- Sod1 (superoxide dismutase 1, soluble)
- Nphp4 (nephronophthisis 4 (juvenile) homolog (human))
- Rp2 (retinitis pigmentosa 2 homolog)
- Ccdc66 (coiled-coil domain containing 66)
- hug (hugger)
- Atp8a2 (ATPase, aminophospholipid transporter-like, class I, type 8A, member 2)
- Cabp4 (calcium binding protein 4)
- Cacna1f (calcium channel, voltage-dependent, alpha 1F subunit)
- Spata7 (spermatogenesis associated 7)
- Pou4f2 (POU domain, class 4, transcription factor 2)
- Arsg (arylsulfatase G)
- Chsy1 (chondroitin sulfate synthase 1)
- Bsg (basigin)
- Tmem218 (transmembrane protein 218)
- Ercc1 (excision repair cross-complementing rodent repair deficiency, complementation group 1)
- Rp1 (retinitis pigmentosa 1 (human))
- Mef2d (myocyte enhancer factor 2D)
- Guca1a (guanylate cyclase activator 1a (retina))
- Cep250 (centrosomal protein 250)
- Pomgnt1 (protein O-linked mannose beta 1,2-N-acetylglucosaminyltransferase)
- Rras2 (RAS oncogene related 2)
- Map3k1 (mitogen-activated protein kinase kinase kinase 1)
- Fos (Fos proto-oncogene, AP-1 transcription factor subunit)
- Sdccag8 (serologically defined colon cancer antigen 8)
- Lgr4 (leucine-rich repeat-containing G protein-coupled receptor 4)
- Ppt1 (palmitoyl-protein thioesterase 1)
- Impdh1 (inosine monophosphate dehydrogenase 1)
- Agtpbp1 (ATP/GTP binding protein 1)
- Uchl3 (ubiquitin carboxyl-terminal esterase L3 (ubiquitin thiolesterase))
- Nxnl1 (nucleoredoxin-like 1)
- Nphp1 (nephronophthisis 1 (juvenile) homolog (human))
- Cln8 (CLN8 transmembrane ER and ERGIC protein)
- Impg2 (interphotoreceptor matrix proteoglycan 2)
